Organism: Mus musculus
Source: Gene Ontology annotations
Aspect: biological process
Evidence codes: IMP mutant phenotype

Genes annotated directly (1):
- Gabrb3 (GABRB3, gamma-aminobutyric acid type A receptor subunit beta 3): acts upstream of or within, IMP PMID:12419540

GO term: circadian sleep/wake cycle, REM sleep
A stage in the circadian sleep cycle during which dreams occur and the body undergoes marked changes including rapid eye movement, loss of reflexes, and increased pulse rate and brain activity.
Identifier: GO:0042747
Parent terms: is a circadian sleep/wake cycle process; part of circadian sleep/wake cycle, sleep
